GO term: purine ribonucleoside salvage
Species: Aspergillus nidulans FGSC A4
Database: Gene Ontology annotations
Description: Any process which produces a purine nucleoside from derivatives of it, without de novo synthesis.
Identifier: GO:0006166
Parent terms: is a purine-containing compound salvage; is a nucleoside salvage; is a purine ribonucleoside biosynthetic process
Child terms with annotated genes: inosine salvage (1)
Aspect: biological process
Evidence codes: IEA electronic annotation

Genes annotated directly (2):
- ANIA_04591 (phosphoribomutase PRM15): involved in, IEA
- ANIA_02272 (adenosine kinase): involved in, IEA

Further genes annotated to more specific terms (1):
- isn1 (IMP 5'-nucleotidase)
